GO0048663 neuron fate commitment
Homo sapiens, miEAA, miRWalk GO mature

microRNAs (61):
hsa-miR-98-5p, hsa-miR-101-3p, hsa-miR-301a-3p, hsa-miR-182-5p, hsa-miR-224-5p, hsa-miR-375-3p, hsa-miR-27b-3p, hsa-miR-335-5p, hsa-miR-324-5p, hsa-miR-155-5p, hsa-miR-199a-5p, hsa-miR-150-5p, hsa-miR-142-3p, hsa-miR-125b-5p, hsa-miR-484, hsa-miR-17-5p, hsa-miR-34a-5p, hsa-miR-34b-3p, hsa-miR-206, hsa-miR-378a-3p, hsa-miR-124-3p, hsa-miR-331-3p, hsa-miR-326, hsa-miR-122-5p, hsa-miR-92a-3p,
hsa-miR-26b-5p, hsa-miR-20a-5p, hsa-miR-130a-3p, hsa-miR-130b-3p, hsa-miR-146a-5p, hsa-miR-34c-5p, hsa-miR-483-3p, hsa-let-7c-5p, hsa-miR-18a-5p, hsa-miR-9-5p, hsa-miR-145-5p, hsa-miR-10b-5p, hsa-miR-615-3p, hsa-let-7c, hsa-miR-338-3p, hsa-let-7d-5p, hsa-miR-140-5p, hsa-miR-186-5p, hsa-miR-429, hsa-miR-215-5p, hsa-miR-21-5p, hsa-miR-148b-3p, hsa-miR-218-5p, hsa-miR-192-5p, hsa-miR-128-3p,
hsa-miR-26a-5p, hsa-miR-126-3p, hsa-miR-522-3p, hsa-miR-141-3p, hsa-miR-1-3p, hsa-miR-454-3p, hsa-miR-93-5p, hsa-miR-204-5p, hsa-miR-19b-3p, hsa-miR-19a-3p, hsa-miR-103a-3p
